Organism: Saccharomyces cerevisiae
Source: TFLink, small- and large-scale evidence

Targets (148):
- SLS1 (Sls1p)
- VPS13 (membrane morphogenesis protein VPS13)
- PAU8 (seripauperin PAU8)
- GMC2 (Gmc2p)
- ASN1 (asparagine synthase (glutamine-hydrolyzing) 1)
- YPK2 (putative protein kinase YPK2)
- OCH1 (initiation-specific alpha-1,6-mannosyltransferase)
- RGT1 (Rgt1p)
- ATG41 (Atg41p)
- ERP2 (Erp2p)
- ADH3 (alcohol dehydrogenase ADH3)
- SEN15 (Sen15p)
- FRM2 (type II nitroreductase)
- IRC16 (Irc16p)
- SOP4 (Sop4p)
- FSF1 (Fsf1p)
- EFB1 (translation elongation factor 1 subunit beta)
- TY5B
- PDA1 (pyruvate dehydrogenase (acetyl-transferring) subunit E1 alpha)
- HHF1 (histone H4)
- YAH1 (adrenodoxin)
- PAU20 (seripauperin PAU20)
- AGE1 (GTPase-activating protein AGE1)
- AAR2 (U5 snRNP complex subunit AAR2)
- PUT1 (proline dehydrogenase)
- MTC7 (Mtc7p)
- CDC48 (AAA family ATPase CDC48)
- LYS9 (saccharopine dehydrogenase (NADP+, L-glutamate-forming))
- BUD22 (Bud22p)
- PAU9 (seripauperin PAU9)
- COS8 (Cos8p)
- IMD2 (IMP dehydrogenase IMD2)
- SSN8 (cyclin-dependent protein serine/threonine kinase regulator SSN8)
- UTR5 (Utr5p)
- RPS7A (40S ribosomal protein eS7 RPS7A)
- CHO2 (phosphatidylethanolamine N-methyltransferase)
- TSA1 (thioredoxin peroxidase TSA1)
- CAF40 (CCR4-NOT core subunit CAF40)
- MUD1 (Mud1p)
- NVJ2 (Nvj2p)
- RPL33B (60S ribosomal protein eL33 RPL33B)
- UPS1 (Ups1p)
- PET100 (Pet100p)
- DSC3 (Dsc3p)
- MUS81 (Mus81p)
- STP22 (ubiquitin-binding ESCRT-I subunit protein STP22)
- ADH1 (alcohol dehydrogenase ADH1)
- TIP41 (Tip41p)
- ERF2 (palmitoyltransferase ERF2)
- VPS35 (retromer subunit VPS35)
- TDH3 (glyceraldehyde-3-phosphate dehydrogenase (phosphorylating) TDH3)
- NOB1 (rRNA-binding endoribonuclease)
- URA3 (orotidine-5'-phosphate decarboxylase)
- MAD1 (coiled-coil domain-containing protein MAD1)
- SPO77 (Spo77p)
- SPO24 (Spo24p)
- SEN2 (tRNA splicing endonuclease subunit SEN2)
- YCP4 (flavodoxin-like fold family protein)
- TRS31 (TRAPP subunit TRS31)
- GIS2 (mRNA-binding translational activator GIS2)
- TRX1 (thioredoxin TRX1)
- MAP1 (methionine aminopeptidase MAP1)
- ERG25 (methylsterol monooxygenase)
- SUN4 (putative glucosidase SUN4)
- DUF1 (Duf1p)
- SEC59 (dolichol kinase)
- ADE16 (bifunctional phosphoribosylaminoimidazolecarboxamide formyltransferase/IMP cyclohydrolase ADE16)
- NAT2 (Nat2p)
- MSI1 (Msi1p)
- SEC39 (Sec39p)
- TRP3 (bifunctional anthranilate synthase/indole-3-glycerol-phosphate synthase)
- RAD50 (MRX complex DNA-binding subunit)
- YTM1 (Ytm1p)
- RRG1 (Rrg1p)
- RPS24A (40S ribosomal protein eS24 RPS24A)
- TY5A
- FBA1 (fructose-bisphosphate aldolase FBA1)
- RPS1A (40S ribosomal protein eS1 RPS1A)
- BRP1 (Brp1p)
- FMP25 (Fmp25p)
- PAU4 (seripauperin PAU4)
- ADO1 (adenosine kinase)
- HTB2 (histone H2B)
- FZF1 (Fzf1p)
- API2 (Api2p)
- PUG1 (Pug1p)
- TY1B-PR1
- YOX1 (Yox1p)
- DFR1 (dihydrofolate reductase)
- PAU13 (seripauperin PAU13)
- VMA13 (H(+)-transporting V1 sector ATPase subunit H)
- CGR1 (Cgr1p)
- HEM4 (uroporphyrinogen-III synthase HEM4)
- AAT2 (aspartate transaminase AAT2)
- UBX6 (Ubx6p)
- AAC1 (ADP/ATP carrier protein AAC1)
- ADH6 (NADP-dependent alcohol dehydrogenase)
- TAL1 (sedoheptulose-7-phosphate:D-glyceraldehyde-3-phosphate transaldolase TAL1)
- MOG1 (Ran GTPase-binding protein MOG1)
- AGX1 (alanine--glyoxylate transaminase)
- RPL21B (60S ribosomal protein eL21 RPL21B)
- SBP1 (Sbp1p)
- HMRA1 (Hmra1p)
- RPL2B (60S ribosomal protein uL2 RPL2B)
- SGT1 (co-chaperone SGT1)
- YRF1-3 (Y' element ATP-dependent helicase protein 1 copy 3)
- MF(ALPHA)2 (Mf(Alpha)2p)
- CTR2 (low-affinity Cu transporter)
- CIN2 (GTPase-activating protein CIN2)
- SER3 (phosphoglycerate dehydrogenase SER3)
- NRD1 (Nrd1 complex RNA-binding subunit)
- SNA4 (Sna4p)
- BUD20 (Bud20p)
- NOC4 (ribosome biosynthesis protein NOC4)
- CUE5 (ubiquitin-binding protein CUE5)
- LDB16 (Ldb16p)
- ADK1 (adenylate kinase ADK1)
- TY1A-PR1
- PHM8 (bifunctional nucleotidase/lysophosphatidic acid phosphatase)
- PUF6 (Puf6p)
- MMS21 (SUMO ligase MMS21)
- USV1 (Usv1p)
- COX14 (Cox14p)
- HOG1 (mitogen-activated protein kinase HOG1)
- UBA1 (E1 ubiquitin-activating protein UBA1)
- VPS8 (CORVET complex membrane-binding subunit VPS8)
- RPL7A (60S ribosomal protein uL30 RPL7A)
- ALG14 (N-acetylglucosaminyldiphosphodolichol N-acetylglucosaminyltransferase anchoring subunit ALG14)
- ARB1 (ATP-binding cassette family ATPase ARB1)
- IRC8 (Irc8p)
- YGK1 (5'-deoxynucleotidase)
- HCA4 (RNA-dependent ATPase HCA4)
- RRP7 (Rrp7p)
- PCL10 (Pcl10p)
- HMRA2 (homeodomain mating type protein a2)
- HRI1 (Hri1p)
- TOG1 (Tog1p)
- PAU10 (seripauperin PAU10)
- NPA3 (GTPase NPA3)
- RSC1 (RSC subunit protein RSC1)
- MCM3 (MCM DNA helicase complex subunit MCM3)
- VMA9 (H(+)-transporting V0 sector ATPase subunit e)
- TIM9 (protein transporter TIM9)
- RPA34 (DNA-directed RNA polymerase I subunit RPA34)
- HSP150 (heat shock protein HSP150)
- CWP2 (Cwp2p)
- COS4 (Cos4p)
- NBL1 (borealin)

Transcription factor: SIR3 (chromatin-silencing protein SIR3)
